Set: Myopathy cataract hypogonadism
Species: Homo sapiens
Database: Enrichr library Rare Diseases AutoRIF ARCHS4 Predictions
Set type: genes associated with a disease
Resource: https://amp.pharm.mssm.edu/geneshot/

Genes (200):
ABCD1, ACADVL, ACO2, ACTA1, ACTN2, ACTN3, ADSS1, ALPK3, AMDHD2, AMPD1, ANAPC2, ANKRD23, ANXA11, APOBEC2, ARAF, ARHGAP4, ARHGDIA, ART1, ASB10, ASB2, ATP2A1, BIN1, C10orf71, CA3, CACNA1S,
CACNG1, CALML6, CAMTA2, CAND2, CASQ1, CCDC69, CH17-472G23.4, CKM, CKMT2, CLASRP, CLCN7, CLIC5, CMYA5, COQ8A, CORO6, COX6A2, CTDNEP1, CTSZ, DCAF6, DENND4B, DGKZ, DHRS7C, DNASE1L1, DPP7, DUSP13B,
DUSP29, DYRK1B, EHBP1L1, ENGASE, ENO3, ESRRA, FASTK, FBP2, FBXO40, FBXW5, FHL1, FHL3, FHOD1, FITM1, FLII, FYCO1, GAA, GAK, GRK2, GRN, GYS1, HDAC10, HJV, HSPB6, IPO13,
JPH2, KCNJ12, KIF1C, KLHL38, KLHL40, KLHL41, LDB3, LDHD, LMOD2, LRRC14B, LRRC39, MAN2B1, MAN2C1, MAPKAPK2, MB, MCRIP2, MEF2D, MFN2, MGAT1, MIB2, MROH1, MYADML2, MYBPC1, MYBPC2, MYF6,
MYH1, MYH2, MYL1, MYLK2, MYO18A, MYO9B, MYOM1, MYOM2, MYOM3, MYOT, MYOZ1, MYOZ3, MYPN, NEB, NRAP, NT5C1A, OBSCN, OGDH, OPTN, PACSIN3, PDE4DIP, PDLIM3, PEBP4, PERM1, PFKFB1,
PGAM2, PGM1, PLEKHM2, PLEKHO2, PLPP7, PPDPFL, PPM1M, PPP1R12C, PPP1R3A, PPP1R3C, PRKACA, PRKAG3, PROB1, PTP4A3, PYGM, RAPGEF1, RASA4, RASA4B, RP11-766F14.2, RPL3L, RPL7P3, RTN2, RXRA, RYR1, SEMA6C,
SGCA, SGCG, SH3BGR, SHISA4, SLN, SMCO1, SMTNL1, SMTNL2, SMYD1, SNTA1, SPEG, SRL, SRPK3, STAC3, STYXL2, SUN2, SVIL, SYNPO, SYPL2, TCAP, TCIRG1, TFEB, TMEM259, TMEM38A, TMEM52,
TMOD4, TNNC1, TNNC2, TNNI2, TNNT1, TNNT3, TPCN1, TPM2, TRAPPC14, TRDN, TRIM54, TWF2, TXLNB, TYK2, UCP3, USF2, WDR81, WDTC1, WI2-1896O14.1, XIRP2, YIPF7, ZBTB47, ZNF710, ZNF865, ZSWIM8
